# spinal cancer

Organism: Homo sapiens
Source: Harmonizome dataset DISEASES Text-mining Gene-Disease Association Evidence Scores
Set type: disease
Association: gene-disease associations from automated text-mining of biomedical literature
Measurement: association by text-mining

A central nervous system cancer that is located_in the spinal cord. It is mostly formed from metastases from primary cancers elsewhere (commonly breast, prostate, and lung cancer). (Human Disease Ontology, DOID_5612)

Genes (49):
NF2, NRXN2, CYP4F22, SMARCE1, CNST, GNB1L, PTBP2, HOXB13, EPHB3, PTBP1, MRI1, NF1, NEFL, SYP, HSF4, NES, NUMBL, ANKRD11, INA, GFAP, ENO2, MIB1, MGMT, CHGA, CBL,
PGR, IFNB1, JAG1, BSG, CD6, IDH1, ABCG2, CABIN1, KRT5, BCL6, FUT4, PDGFB, F8, IGF2, CD44, VCAN, SMUG1, SST, EGFR, TG, CDH1, CD5, MTOR, TP53
